Organism: Mus musculus
Source: miEAA, GO Annotations indirect mature

microRNAs (1):
mmu-miR-340-5p

microRNA set: UDP-glucose 6-dehydrogenase activity (GO:0003979)
